GO term: regulation of phosphatidylinositol 3-kinase/protein kinase B signal transduction
Species: Dictyostelium discoideum
Database: Gene Ontology annotations
Description: Any process that modulates the frequency, rate or extent of phosphatidylinositol 3-kinase/protein kinase B signal transduction.
Identifier: GO:0051896
Synonyms: regulation of phosphatidylinositol 3-kinase signaling/protein kinase B signal transduction; regulation of PI3K-PKB/Akt pathway; regulation of PI3K/Akt signal transduction; regulation of PI3K/PKB signal transduction
Parent terms: is a regulation of intracellular signal transduction
Regulates: regulates phosphatidylinositol 3-kinase/protein kinase B signal transduction
Child terms with annotated genes: positive regulation of phosphatidylinositol 3-kinase/protein kinase B signal transduction (13); negative regulation of phosphatidylinositol 3-kinase/protein kinase B signal transduction (6)
Aspect: biological process
Evidence codes: IBA biological aspect of ancestor; IGI genetic interaction; IMP mutant phenotype

Genes annotated directly (7):
- pten (3-phosphatidylinositol 3-phosphatase): involved in, IMP PMID:20562345; IBA
- cnrN (C2 tensin-type domain-containing protein): involved in, IBA
- DDB_G0292920 (C2 tensin-type domain-containing protein): involved in, IBA
- nfaA (Ras GTPase activation domain-containing protein): acts upstream of or within, IMP PMID:18948008
- DDB_G0287875 (ras association domain-containing protein): involved in, IMP PMID:23135995
- piaA (cytosolic regulator of adenylate cyclase): involved in, IGI with DDB_G0286931 PMID:28049717
- DDB_G0286931 (hypothetical protein): acts upstream of or within, IGI with piaA PMID:28049717

Further genes annotated to more specific terms (16):
- pdkB (PDK1 family protein kinase)
- wdr91 (WD40 repeat-containing protein)
- gefA (Ras guanine nucleotide exchange factor)
- glkA (GSK family protein kinase)
- lst8 (WD40 repeat-containing protein)
- gefB (Ras guanine nucleotide exchange factor)
- rasG (Ras GTPase)
- DDB_G0293044 (hypothetical protein)
- gskA (GSK family protein kinase)
- pikA (phosphatidylinositol-4,5-diphosphate 3-kinase)
- pdkA (PDK1 family protein kinase)
- gpaI (G-protein subunit alpha 9)
- pikB (phosphatidylinositol-4,5-diphosphate 3-kinase)
- pdeD (beta-lactamase domain-containing protein)
- rasC (Ras GTPase)
- racE (Rho GTPase)
